Activation of the AP-1 family of transcription factors
Homo sapiens, Harmonizome dataset Reactome Pathways

Link: http://www.reactome.org/PathwayBrowser/#/R-HSA-450341
Set type: pathway
Association: protein-pathway associations from curated pathways
Measurement: association by literature curation

Genes (10):
JUN MAPK14 MAPK1 MAPK11 MAPK9 MAPK10 FOS MAPK3 MAPK8 ATF2
